Organism: Homo sapiens
Source: miEAA, miRPathDB KEGG mature

microRNAs (24):
- hsa-miR-550a-3p
- hsa-miR-223-3p
- hsa-miR-98-5p
- hsa-miR-34a-5p
- hsa-miR-146a-5p
- hsa-miR-143-3p
- hsa-miR-892b
- hsa-miR-208b-3p
- hsa-miR-139-5p
- hsa-miR-433-3p
- hsa-miR-451a
- hsa-miR-203a-3p
- hsa-miR-155-5p
- hsa-miR-146b-5p
- hsa-miR-23a-3p
- hsa-miR-887-3p
- hsa-miR-6853-5p
- hsa-miR-9-3p
- hsa-miR-23b-3p
- hsa-miR-214-3p
- hsa-miR-3134
- hsa-miR-7154-5p
- hsa-miR-125a-5p
- hsa-miR-668-3p

microRNA set: NOD-like receptor signaling pathway
